# stomach proventricular region mesenchyme

Organism: Mus musculus
Source: Alliance of Genome Resources curated wild-type expression
Aspect: anatomical structure

Genes expressed here (1):
- Gpx2 (glutathione peroxidase 2): (TS21, RNA in situ) PMID:21323725

Identifier: EMAPA:17628
Parent terms: is a stomach mesenchyme; part of stomach proventricular region
